RP11-4F5.2
Homo sapiens, miEAA, NPInter mature

microRNAs (9):
hsa-miR-106a-3p hsa-miR-155-3p hsa-miR-185-3p hsa-miR-216a-3p hsa-miR-377-3p hsa-miR-4306 hsa-miR-4644 hsa-miR-539-3p hsa-miR-9-5p
